Set: GOBP_POSITIVE_REGULATION_OF_TYPE_I_INTERFERON_MEDIATED_SIGNALING_PATHWAY
Species: Homo sapiens
Database: MSigDB 2026.2.Hs, GO biological process
Description: positive regulation of type I interferon-mediated signaling pathway
Exact source: GO:0060340

Members (18):
- FADD (Fas associated via death domain)
- IKBKE (inhibitor of nuclear factor kappa B kinase subunit epsilon)
- MAVS (mitochondrial antiviral signaling protein)
- MMP12 (matrix metallopeptidase 12)
- NLRC5 (NLR family CARD domain containing 5)
- RBM47 (RNA binding motif protein 47)
- RNF185 (ring finger protein 185)
- RNF220 (ring finger protein 220)
- STING1 (stimulator of interferon response cGAMP interactor 1)
- TBK1 (TANK binding kinase 1)
- TRIM41 (tripartite motif containing 41)
- TRIM56 (tripartite motif containing 56)
- TRIM6 (tripartite motif containing 6)
- UBE2K (ubiquitin conjugating enzyme E2 K)
- USP27X (ubiquitin specific peptidase 27 X-linked)
- USP29 (ubiquitin specific peptidase 29)
- WNT5A (Wnt family member 5A)
- ZBP1 (Z-DNA binding protein 1)
